Organism: Homo sapiens
Source: Enrichr library lncHUB lncRNA Co-Expression
Set type: genes whose expression correlates most with the named gene across public RNA-seq samples
Resource: https://amp.pharm.mssm.edu/lnchub/

Genes (100):
- ACO2 (aconitase 2)
- ADAM22 (ADAM metallopeptidase domain 22)
- ADCY2 (adenylate cyclase 2)
- ADD1 (adducin 1)
- ADGRL3 (adhesion G protein-coupled receptor L3)
- ANKFY1 (ankyrin repeat and FYVE domain containing 1)
- APBB1 (amyloid beta precursor protein binding family B member 1)
- APC2 (APC regulator of Wnt signaling pathway 2)
- ARNT2 (aryl hydrocarbon receptor nuclear translocator 2)
- BAALC (BAALC binder of MAP3K1 and KLF4)
- BBS2 (Bardet-Biedl syndrome 2)
- C3orf18 (chromosome 3 open reading frame 18)
- CDH20 (cadherin 20)
- CDIP1 (cell death inducing p53 target 1)
- CIPC (CLOCK interacting pacemaker)
- CLASP2 (cytoplasmic linker associated protein 2)
- CLCN6 (Cl-/H+ antiporter 6)
- DCLK2 (doublecortin like kinase 2)
- DENND5A (DENN domain containing 5A)
- DMAC2L (distal membrane arm assembly component 2 like)
- DNAJC18 (DnaJ heat shock protein family (Hsp40) member C18)
- EPM2A (EPM2A glucan phosphatase, laforin)
- EVI5L (ecotropic viral integration site 5 like)
- FAM13C (family with sequence similarity 13 member C)
- FAM168A (family with sequence similarity 168 member A)
- FAM168B (family with sequence similarity 168 member B)
- FBXW11 (F-box and WD repeat domain containing 11)
- FEZ1 (fasciculation and elongation protein zeta 1)
- GPM6A (glycoprotein M6A)
- GPM6B (glycoprotein M6B)
- GPRC5B (G protein-coupled receptor class C group 5 member B)
- HABP4 (hyaluronan binding protein 4)
- IQCK (IQ motif containing K)
- KAT2B (lysine acetyltransferase 2B)
- KCNIP3 (potassium voltage-gated channel interacting protein 3)
- KCNJ10 (potassium inwardly rectifying channel subfamily J member 10)
- KIF1B (kinesin family member 1B)
- LSAMP (limbic system associated membrane protein)
- MAP4 (microtubule associated protein 4)
- MEGF8 (multiple EGF like domains 8)
- MTSS2 (MTSS I-BAR domain containing 2)
- NACC2 (NACC family member 2)
- NCAM1 (neural cell adhesion molecule 1)
- NDRG2 (NDRG family member 2)
- NIM1K (NIM1 serine/threonine protein kinase)
- NNT (nicotinamide nucleotide transhydrogenase)
- OTUD7A (OTU deubiquitinase 7A)
- OXCT1 (3-oxoacid CoA-transferase 1)
- PAFAH1B1 (platelet activating factor acetylhydrolase 1b regulatory subunit 1)
- PCDHGA1 (protocadherin gamma subfamily A, 1)
- PCDHGA10 (protocadherin gamma subfamily A, 10)
- PCDHGA11 (protocadherin gamma subfamily A, 11)
- PCDHGA12 (protocadherin gamma subfamily A, 12)
- PCDHGA2 (protocadherin gamma subfamily A, 2)
- PCDHGA3 (protocadherin gamma subfamily A, 3)
- PCDHGA4 (protocadherin gamma subfamily A, 4)
- PCDHGA5 (protocadherin gamma subfamily A, 5)
- PCDHGA6 (protocadherin gamma subfamily A, 6)
- PCDHGA7 (protocadherin gamma subfamily A, 7)
- PCDHGA8 (protocadherin gamma subfamily A, 8)
- PCDHGA9 (protocadherin gamma subfamily A, 9)
- PCDHGB1 (protocadherin gamma subfamily B, 1)
- PCDHGB2 (protocadherin gamma subfamily B, 2)
- PCDHGB3 (protocadherin gamma subfamily B, 3)
- PCDHGB4 (protocadherin gamma subfamily B, 4)
- PCDHGB5 (protocadherin gamma subfamily B, 5)
- PCDHGB6 (protocadherin gamma subfamily B, 6)
- PCDHGB7 (protocadherin gamma subfamily B, 7)
- PCDHGC3 (protocadherin gamma subfamily C, 3)
- PCDHGC4 (protocadherin gamma subfamily C, 4)
- PCDHGC5 (protocadherin gamma subfamily C, 5)
- PFKM (phosphofructokinase, muscle)
- PHLPP1 (PH domain and leucine rich repeat protein phosphatase 1)
- PHYHIPL (phytanoyl-CoA 2-hydroxylase interacting protein like)
- PNMA1 (PNMA family member 1)
- PNPLA8 (patatin like domain 8, phospholipase A2)
- POU6F1 (POU class 6 homeobox 1)
- PPM1L (protein phosphatase, Mg2+/Mn2+ dependent 1L)
- PPP2R2B (protein phosphatase 2 regulatory subunit Bbeta)
- QKI (QKI, KH domain containing RNA binding)
- RAB41 (RAB41, member RAS oncogene family)
- RFTN2 (raftlin family member 2)
- RRAGD (Ras related GTP binding D)
- RTL6 (retrotransposon Gag like 6)
- SEPTIN3 (septin 3)
- SNN (stannin)
- SOX6 (SRY-box transcription factor 6)
- SPAG9 (sperm associated antigen 9)
- SPARCL1 (SPARC like 1)
- SPIRE1 (spire type actin nucleation factor 1)
- SYT11 (synaptotagmin 11)
- THRA (thyroid hormone receptor alpha)
- TLCD5 (TLC domain containing 5)
- TMOD2 (tropomodulin 2)
- TRIM23 (tripartite motif containing 23)
- TRIM9 (tripartite motif containing 9)
- TSPAN7 (tetraspanin 7)
- WASF3 (WASP family member 3)
- ZBTB47 (zinc finger and BTB domain containing 47)
- ZHX3 (zinc fingers and homeoboxes 3)

Gene set: OXCT1-AS1
